# cell surface receptor signaling pathway via JAK-STAT

Organism: Drosophila melanogaster
Source: Gene Ontology annotations
Aspect: biological process
Evidence codes: IBA biological aspect of ancestor; IDA direct assay; IEA electronic annotation; IGI genetic interaction; IMP mutant phenotype; TAS traceable author statement

A cell surface receptor signaling pathway in which ligand binding causes the receptor to dimerize, bringing the receptor-associated JAKs into close proximity. The JAKs then phosphorylate and activate each other on tyrosine residues.This leads to the activation of associated STAT protein, causing the STATs to dissociate from the receptor, translocate to the nucleus. The pathway ends with regulation of target gene expression by STAT proteins.

Genes annotated directly (7):
- dome (domeless): involved in, IGI with upd1 PMID:11696329; IGI with Stat92E PMID:11696329; IGI with hop PMID:11825879; IGI with upd1 PMID:11825879; 8 more
- hop (hopscotch): involved in, IMP PMID:10346822; IGI with upd1 PMID:11825879; IMP PMID:12441298; IDA PMID:16049490; 10 more
- Ptp61F (Protein tyrosine phosphatase 61F): involved in, TAS
- Stat92E (Signal-transducer and activator of transcription protein at 92E): involved in, IDA PMID:16094372; IMP PMID:20624926; IGI with hop PMID:31072879; IDA PMID:32917740; 7 more
- upd1 (unpaired 1): involved in, IMP PMID:10346822; IMP PMID:10879541; IMP PMID:11825879; IMP PMID:12441298; 16 more
- upd2 (unpaired 2): involved in, IMP PMID:16049490; IDA PMID:16277982; IDA PMID:20841381; IDA PMID:21262354; 10 more
- upd3 (unpaired 3): involved in, IMP PMID:16049490; IDA PMID:21262354; IGI with hop PMID:21262354; IGI with Stat92E PMID:21262354; 10 more

Identifier: GO:0007259
Synonyms: JAK-STAT signal transduction; receptor signaling pathway via JAK-STAT
Parent terms: is a cell surface receptor signaling pathway via STAT
